Decreased CD4-positive, CD25-positive, Alpha-Beta Regulatory T Cell Number MP:0010169
Mus musculus, Enrichr library MGI Mammalian Phenotype Level 4 2024

Set type: genes associated with a phenotype
Resource: http://www.informatics.jax.org/

Genes (14):
Batf, Cd27, Cd38, Diaph1, Elmo1, Foxp3, Gmds, Ikbkb, Ikzf1, Il2, Ptpn6, Rasgrp1, Themis, Zap70
